Gene list: transcription factor activity, RNA polymerase II distal enhancer sequence-specific binding (GO:0003705)
Species: Danio rerio
Database: FishEnrichr library GO Molecular Function 2018
Set type: genes annotated to a Gene Ontology molecular function

Genes (46):
- foxf1 (forkhead box F1)
- foxf2a (forkhead box F2a)
- foxf2b (forkhead box F2b)
- hivep1 (HIVEP zinc finger 1)
- hoxa5a (homeobox A5a)
- hoxb5a (homeobox B5a)
- hoxb5b (homeobox B5b)
- hoxb6a (homeobox B6a)
- hoxb6b (homeobox B6b)
- hoxb7a (homeobox B7a)
- hoxc5a (homeobox C5a)
- hoxc6a (homeobox C6a)
- hoxc6b (homeobox C6b)
- lef1 (lymphoid enhancer binding factor 1)
- mef2aa (myocyte enhancer factor 2aa)
- mef2ab (myocyte enhancer factor 2ab)
- mef2b (myocyte enhancer factor 2b)
- mef2ca (myocyte enhancer factor 2ca)
- mef2cb (myocyte enhancer factor 2cb)
- mef2d (myocyte enhancer factor 2d)
- myf5 (myogenic factor 5)
- myf6 (myogenic factor 6)
- myod1 (myogenic differentiation 1)
- myog (myogenin)
- si:ch73-52f15
- si:dkeyp-11e3
- six1a (SIX homeobox 1a)
- six1b (SIX homeobox 1b)
- six2a (SIX homeobox 2a)
- six2b (SIX homeobox 2b)
- six3a (SIX homeobox 3a)
- six3b (SIX homeobox 3b)
- six4a (SIX homeobox 4a)
- six4b (SIX homeobox 4b)
- six5 (SIX homeobox 5)
- six6a (SIX homeobox 6a)
- six6b (SIX homeobox 6b)
- six7 (SIX homeobox 7)
- six9 (SIX homeobox 9)
- tardbp
- tardbpa (TAR DNA binding protein a)
- vgll2a (vestigial-like family member 2a)
- vgll2b (vestigial-like family member 2b)
- zbtb16a (zinc finger and BTB domain containing 16a)
- zbtb32 (zinc finger and BTB domain containing 32)
- znf831 (zinc finger protein 831)
